Organism: Homo sapiens
Source: DoRothEA
Confidence scale: A (highest, curated) to E (lowest, predicted from motifs or co-expression)

Confidence C, negative mode of regulation (1):
MEF2C

Confidence C, positive mode of regulation (28):
AHCYL2, AMBRA1, APLP2, BRD2, CPNE5, FOXP1, FRYL, HK1, HNRNPF, KCNN3, KSR1, LTBP4, MACF1, MGAT1, MYH9, NAV2, NEDD4L, PLB1, RERE, SGMS1, SMYD3, SND1, SSH1, STAT6, TMCC2,
TRIM2, USP10, VPS13D

Transcription factor: GFI1B (growth factor independent 1B transcriptional repressor)
